Organism: Xenopus laevis
Source: Xenbase phenotype annotations

Genes whose perturbation gives this phenotype (5):
- cdh3.L (cadherin 3 L homeolog): morpholino injection PMID:22328523; morpholino injection PMID:38346069
- cdh3.S (cadherin 3 S homeolog): morpholino injection PMID:22328523; morpholino injection PMID:38346069
- has1.S (hyaluronan synthase 1 S homeolog): morpholino injection PMID:38346069
- sdc4.L (syndecan 4 L homeolog): morpholino injection PMID:38346069
- sdc4.S (syndecan 4 S homeolog): morpholino injection PMID:38346069

Phenotype: abnormal axial mesoderm morphology
Any unspecified morphological anomaly of the axial mesoderm, such as, for example, abnormal shape or colour.
Identifier: XPO:0102672
Synonyms: abnormal morphology of axial mesoderm
